Gene set: Late SARS-CoV-2 Infection Events
Species: Homo sapiens
Database: Harmonizome dataset Reactome Pathways 2024
Link: https://reactome.org/PathwayBrowser/#/R-HSA-9772573
Set type: pathway
Association: protein-pathway associations from curated pathways
Measurement: association by literature curation

Genes (70):
ACE2, ANO1, ANO10, ANO2, ANO3, ANO4, ANO5, ANO6, ANO7, ANO8, ANO9, CANX, CSNK1A1, DAD1, DDOST, EDEM2, FURIN, FUT8, GALNT1, GANAB, GOLGA7, GSK3A, GSK3B, MAGT1, MAN1B1,
MAN2A1, MGAT1, MGAT2, MGAT4A, MGAT4B, MGAT4C, MGAT5, MOGS, PARP10, PARP14, PARP16, PARP4, PARP6, PARP8, PARP9, PRKCSH, PRMT1, RPN1, RPN2, RPS27A, SRPK1, SRPK2, ST3GAL1, ST3GAL2, ST3GAL3,
ST3GAL4, ST6GAL1, ST6GALNAC2, ST6GALNAC3, ST6GALNAC4, STT3A, SUMO1, TMPRSS2, TUSC3, UBA52, UBB, UBC, UBE2I, ZDHHC11, ZDHHC2, ZDHHC20, ZDHHC3, ZDHHC5, ZDHHC8, ZDHHC9
